# MP_ABNORMAL_MECHANICAL_NOCICEPTION

Organism: Mus musculus
Source: MSigDB 2026.2.Mm, Mammalian Phenotype Ontology

abnormal capability to sense pain elicited by mechanical stimulation

Members (39):
- Asah1 (N-acylsphingosine amidohydrolase 1)
- Asic3 (acid-sensing ion channel 3)
- Atpsckmt (ATP synthase C subunit lysine N-methyltransferase)
- Avil (advillin)
- Bdkrb1 (bradykinin receptor, beta 1)
- Caskin1 (CASK interacting protein 1)
- Cd200l2 (CD200 molecule like 2)
- Cd200r1 (CD200 receptor 1)
- Col1a1 (collagen, type I, alpha 1)
- Crip2 (cysteine rich protein 2)
- Gabrg1 (gamma-aminobutyric acid type A receptor subunit gamma 1)
- Gabrr1 (gamma-aminobutyric acid type A receptor subunit rho 1)
- Gria1 (glutamate receptor, ionotropic, AMPA1 (alpha 1))
- Hdc (histidine decarboxylase)
- Il6 (interleukin 6)
- Kcnt1 (potassium channel, subfamily T, member 1)
- Lpcat2 (lysophosphatidylcholine acyltransferase 2)
- Mmp16 (matrix metallopeptidase 16)
- Mmp24 (matrix metallopeptidase 24)
- Ntn3 (netrin 3)
- Ntrk1 (neurotrophic tyrosine kinase, receptor, type 1)
- Oprl1 (opioid receptor-like 1)
- Phf24 (PHD finger protein 24)
- Pnoc (prepronociceptin)
- Prlhr (prolactin releasing hormone receptor)
- Pstpip2 (proline-serine-threonine phosphatase-interacting protein 2)
- Rab7 (RAB7, member RAS oncogene family)
- Scn10a (sodium channel, voltage-gated, type X, alpha)
- Scn11a (sodium channel, voltage-gated, type XI, alpha)
- Scn9a (sodium channel, voltage-gated, type IX, alpha)
- Stmn2 (stathmin-like 2)
- Stoml3 (stomatin (Epb7.2)-like 3)
- Tafa4 (TAFA chemokine like family member 4)
- Tecpr2 (tectonin beta-propeller repeat containing 2)
- Trpa1 (transient receptor potential cation channel, subfamily A, member 1)
- Trpv1 (transient receptor potential cation channel, subfamily V, member 1)
- Trpv4 (transient receptor potential cation channel, subfamily V, member 4)
- Usp14 (ubiquitin specific peptidase 14)
- Zfhx2 (zinc finger homeobox 2)

Exact source: MP:0002734
